GO term: paramesonephric duct development
Species: Rattus norvegicus
Database: Gene Ontology annotations
Description: The process whose specific outcome is the progression of the paramesonephric duct over time, from its formation to the mature structure. Mullerian ducts (or paramesonephric ducts) are paired ducts of the embryo that run down the lateral sides of the urogenital ridge and terminate at the mullerian eminence in the primitive urogenital sinus. In the female, they will develop to form the fallopian tubes, uterus, cervix, and the upper portion of the vagina; in the male, they are lost. These ducts are made of tissue of mesodermal origin.
Identifier: GO:0061205
Synonyms: Mullerian duct development
Parent terms: is a developmental process involved in reproduction; is a tube development; is a animal gross anatomical part developmental process
Aspect: biological process
Evidence codes: IEA electronic annotation; ISO sequence orthology; ISS sequence or structural similarity

Genes annotated directly (5):
- Greb1l (GREB1 like retinoic acid receptor coactivator): acts upstream of or within, ISO
- Lhx1 (LIM homeobox 1): involved in, ISS; IEA; ISO
- Pax2 (paired box 2): involved in, ISO
- Stra6 (signaling receptor and transporter of retinol STRA6): involved in, ISO
- Wnt4 (Wnt family member 4): acts upstream of or within, ISO | involved in, ISO
